Organism: Homo sapiens
Source: Harmonizome dataset HMDB Metabolites of Enzymes
Set type: metabolite
Association: protein-metabolite associations by manual literature curation
Measurement: association by literature curation

Genes (34):
- CEL (carboxyl ester lipase)
- LIPE (lipase E, hormone sensitive type)
- MOGAT1 (monoacylglycerol O-acyltransferase 1)
- CES1 (carboxylesterase 1)
- PLB1 (phospholipase B1)
- SLC27A1 (solute carrier family 27 member 1)
- CETP (cholesteryl ester transfer protein)
- CPT1A (carnitine palmitoyltransferase 1A)
- P4HB (prolyl 4-hydroxylase subunit beta)
- CD36 (CD36 molecule (CD36 blood group))
- APOA4 (apolipoprotein A4)
- PNPLA3 (patatin like domain 3, 1-acylglycerol-3-phosphate O-acyltransferase)
- LIPA (lipase A, lysosomal acid type)
- APOA1 (apolipoprotein A1)
- APOC3 (apolipoprotein C3)
- DGAT2 (diacylglycerol O-acyltransferase 2)
- CPT1B (carnitine palmitoyltransferase 1B)
- APOA5 (apolipoprotein A5)
- MOGAT2 (monoacylglycerol O-acyltransferase 2)
- MTTP (microsomal triglyceride transfer protein)
- MGLL (monoglyceride lipase)
- APOE (apolipoprotein E)
- LIPG (lipase G, endothelial type)
- LIPF (lipase F, gastric type)
- PNLIPRP1 (pancreatic lipase related protein 1)
- PNLIP (pancreatic lipase)
- LPL (lipoprotein lipase)
- APOB (apolipoprotein B)
- MOGAT3 (monoacylglycerol O-acyltransferase 3)
- DGAT1 (diacylglycerol O-acyltransferase 1)
- LIPC (lipase C, hepatic type)
- CPT2 (carnitine palmitoyltransferase 2)
- PNPLA4 (patatin like domain 4, phospholipase and triacylglycerol lipase)
- PNLIPRP2 (pancreatic lipase related protein 2 (gene/pseudogene))

Gene set: TG(18:3(6Z,9Z,12Z)/22:2(13Z,16Z)/18:3(9Z,12Z,15Z))
Link: http://www.hmdb.ca/metabolites/HMDB53132
